Organism: Homo sapiens
Source: ChEA3 tissue library, all tissues
Content: genes co-expressed with the factor in samples of this tissue

Co-expressed genes (300):
RPL21P75, SEC61B, RP11-572P18.1, CALM2P1, MICOS10, GNG5, HINT1, RP1-228H13.1, RP11-24H1.1, RP11-613M5.2, NDUFS5, VPS29, NDUFA12, RPL21, RPS27A, AC104306.1, SEM1, SKP1, RP11-151F5.2, RPS13, ATP5MG, NBDY, NDUFB6, IFT25, RPL39,
COMMD6, TBR1, PPIAP21, AC008280.1, RPL7, RP5-1049G16.4, SNRPG, ATP5MK, TOMM6, NDUFC1, SLC4A5, SRP14, LSM6, GTF2A2, COX6C, MED30, ATP5IF1, MRPS18C, SNRPE, TMA7, C1D, COMMD3-BMI1, NDUFS4, COX7B, NDUFA1,
RP11-665C16.9, RPP40, LSM7, COMMD3, POMP, NDUFB3, HSPE1P4, RBIS, ATP5PF, UQCRB, RPA3, RP11-240E2.2, PARK7, PIGP, SUMO1P3, MRPL13, RPL21P33, UPK3A, NDUFAB1, LSM5, PSMB1, RPS3AP50, CIAO2A, COX5A, ATP5MJ,
RPL7P33, SAP18, WDR83OS, RPSAP57, RPL31P2, RPL7P6, PYURF, ATP5F1C, POLR2G, MAP1LC3B2, SS18L2, RP11-615I16.1, TPMT, SF3B6, DNAJC19, CALM2, PPCS, RPL21P111, SNRPC, SPCS1, ATP6V1G1, SELENOH, RP11-446P9.1, SPANXC, POLR2K,
SPANXD, COX7A2, HMGN3, ATP5PO, RPL15P3, NDUFB2, CHCHD5, NDUFC2, COX5B, RP11-612J15.3, ESD, RPL7P32, EIF1, COX6A1, TSTD1, RP11-339A7.1, RP11-330L19.2, EMC4, CTD-2184D3.1, ZNG1B, RPL17P33, TXNDC17, BP-2171C21.6, RPL5P17, COX14,
RBX1, RP11-234B24.6, CTD-3214H19.12, CMC1, PHPT1, UQCRQ, NACA3P, ARPC3, BTBD10P1, EXOSC8, SUB1, CCNH, PIN4, ATP5F1E, RPL36AP29, ATRAID, PSMA1, ZNF22, CTD-2290C23.1, NDUFC2-KCTD14, RPL29P22, NDUFV2, CKLF-CMTM1, KRT18P68, ENY2,
UQCR11, RPS3AP43, ARPC3P1, RP11-65N13.6, TRMT112, COXFA4, RP11-745O10.4, THOC7, RPL12P10, OCIAD2, RP11-466F5.4, TMEM14B, COX7C, RP11-490K7.4, MRPS33, CRIPT, SCOC, ZC3H12C, SELENOK, C1orf56, METTL5, ATP5MC1, METTL26, SMDT1, PSMA6,
NDUFA2, DYNLT1, ITGAE, RP13-585F24.1, SUMO1, SSBP1, BUD31, RPL23AP28, RPL31P50, MRPL53, RPS3AP49, LSM1, FAM32A, RPL17-C18orf32, ANAPC11, RP11-30K9.1, RP11-48B14.1, RP11-7D5.2, DGUOK, ATP5MF, DAD1, IMMP1L, FMC1, NDUFB8, NDUFV2P1,
EEF1E1, RPL21P39, RP11-100N21.1, C8orf44, RP11-267J23.1, GABARAPL2, RPS14, RP11-549L6.2, RP11-734J24.1, COMMD1, TIMM8B, CHCHD7, RP11-9D8.1, LAMTOR4, ALDOAP2, GTF3C6, ECH1, MRPL33, RPS3AP5, TRAPPC2L, SDHAF2, UQCR10, SDHAF3, PSMA2, CRYZL1,
RP11-405L18.4, SPCS2, NDUFA11, VDAC3, TMBIM4, RPL21P8, ATP5PBP3, DPM3, SNRPF, CKLF, UQCC5, RP11-515E23.1, ASF1A, COX17, RPL21P7, TMEM258, MAP3K13, AC009961.2, GABARAP, EMC7, CHURC1-FNTB, ATP6V1F, PRICKLE4, RP11-215A21.2, PFDN1,
CTD-2006C1.13, RP11-220I1.4, RP11-6C10.1, RP11-365O16.5, EAF2, CTC-260F20.3, RPL21P134, EIF1B, RP11-214O14.1, RNF5, NHP2, COX8A, RP11-690D19.1, ISCA2, RPL30P4, RPL21P67, NOP16, MRPL57, UBE2N, COA3, MRPL40, SNRPD2, RPL23AP26, KRT18P17, RP11-367G18.2,
NDUFA7, RPL26P37, RPA2, SOD1, RPL7P51, SRP9, MIF, RP11-26H16.1, MPC2, PSPHP1, COX16, COPS9, RPL7P4, MRPL58, SYNJ2BP-COX16, PSME2P2, RSL24D1, EEF1B2P6, BEX4, SNU13, SRP19, MCTS1, RPL15, SERF2, RP11-65B7.2

Transcription factor: ZNF706 (zinc finger protein 706)
